# mitotic cytokinesis

Organism: Rattus norvegicus
Source: Gene Ontology annotations
Aspect: biological process
Evidence codes: IBA biological aspect of ancestor; IEA electronic annotation; IMP mutant phenotype; ISO sequence orthology; ISS sequence or structural similarity

A cell cycle process that results in the division of the cytoplasm of a cell after mitosis, resulting in the separation of the original cell into two daughter cells.

Genes annotated directly (15):
- Birc5 (baculoviral IAP repeat-containing 5): involved in, ISS; IBA; ISO
- Jtb (jumping translocation breakpoint): involved in, ISS; IBA; IEA; ISO
- Myh10 (myosin heavy chain 10): acts upstream of or within, ISO | involved in, IBA
- Incenp (inner centromere protein): involved in, IBA; ISO
- Rhob (ras homolog family member B): involved in, ISS; IEA
- Ect2 (epithelial cell transforming 2): involved in, IBA; IEA; ISO
- Rasa1 (RAS p21 protein activator 1): involved in, ISS
- Cep55 (centrosomal protein 55): acts upstream of or within, ISO | involved in, IEA
- Pdcd6ip (programmed cell death 6 interacting protein): involved in, ISS; IBA; ISO
- Stmn1 (stathmin 1): acts upstream of or within, ISO | involved in, IEA; ISO
- Son (SON DNA and RNA binding protein): acts upstream of, ISO
- Nusap1 (nucleolar and spindle associated protein 1): acts upstream of or within, ISO | involved in, IEA
- Cfl1 (cofilin 1): acts upstream of or within, ISO | involved in, IBA
- Stx2 (syntaxin 2): involved in, IMP PMID:12737809
- Unc119 (unc-119 lipid binding chaperone): involved in, ISS; IBA; IEA; ISO

Genes annotated directly: involved in, ISO (10):
Ank3, Bbs4, Cenpa, Chmp4b, Efhc1, Kif20a, Kif23, Rab35, Racgap1, Rhoc

Genes annotated directly: acts upstream of or within, ISO (8):
- Anln (anillin, actin binding protein)
- Apc (APC regulator of WNT signaling pathway)
- Ckap2 (cytoskeleton associated protein 2)
- Daxx (death-domain associated protein)
- Rbpms (RNA binding protein, mRNA processing factor)
- Septin7 (septin 7)
- Stambp (Stam binding protein)
- Usp8 (ubiquitin specific peptidase 8)

Genes annotated directly: involved in, IEA; ISO (8):
Cit, Kif4a, Mitd1, Snx18, Snx33, Snx9, Sptbn1, Trim36

Genes annotated directly: involved in, IEA (4):
LOC102551813, Lzts2, Map9, Zfyve26

Genes annotated directly: involved in, ISS; ISO (4):
Cul7 Plk1 Spast Arl3

Genes annotated directly: involved in, IBA (4):
Anlnl1 Rock1 Rock2 Rtkn

Further genes annotated to more specific terms (24):
Chmp3, Vps4a, Cntrob, Klhdc8b, Iqgap3, Chmp1b, Ube2m, Chmp5, Chmp7, Zfyve19, Arf1, Rhoa, Iqgap2, Aurkb, Chmp1a, Spart, Mtmr3, Chmp2b, Mtmr4, Chmp4c, Vps4b, Ist1, Chmp2a, Chmp6

Identifier: GO:0000281
Synonyms: cytokinesis after mitosis
Parent terms: is a cytoskeleton-dependent cytokinesis; is a mitotic cell cycle process
Child terms with annotated genes: mitotic cytokinetic process (31)
